MYBL1 (MYB proto-oncogene like 1)
Homo sapiens, ChEA3 tissue library, prostate

Content: genes co-expressed with the factor in samples of this tissue

Co-expressed genes (300):
GRAMD1B, TMX1, RPL31P11, IGFBPL1, MTCL1, ANKRD33B, CFL2, B4GALNT1, AXL, BARHL2, TMEFF1, UCHL1, SH3KBP1, PNMA2, BCAT1, PRTFDC1, POLE2, CRKL, CEP55, RUMY3, CD70, SNX6, KIRREL2, AC009237.17, AC009238.7,
KIF23, C11orf86, NKX2-1, CRIM1, CT83, MGAT2, HMSD, SHISA7, LMNB2, TOP2A, TRNP1, KIRREL1, TPGS2, ATP10A, MYO3A, SLC25A21, OSMR, PYGL, NCEH1, MELTF, CDC37P1, TMEM245, LOXL2, ANP32E, RRP1B,
SMOX, DPY19L1, FAM24B, FRMD5, TXNRD1, SLC39A1, PDE4A, AC009238.8, DAW1, RP1-186E20.1, PDE4DIPP1, NNMT, CNTNAP1, GLS, ESPL1, IL27RA, LHX1, ADD2, PLAAT1, LRRC20, ANLN, CCDC88A, CH17-262O2.1, UHRF1, ETV5,
TEX36, PLPPR3, RFLNB, TRIM16L, RP4-663N10.2, HORMAD2, PLEKHG4, KIFC3, MFF, RP11-686D22.3, MGAT5B, COCH, TRIP13, SHC1, SLC6A6, MB21D2, MSH2, IQGAP3, RP11-40F6.1, CHRNB1, UBASH3B, ERI1, SRXN1, DONSON, MCM3,
TNFSF9, CTBP2P4, RP11-435I10.3, G6PD, SLC35G1, MELK, RPSAP71, EFHD2, LY6K, AKR1E2, PIP5K1A, CCDC63, PKM, RHOF, NIFKP8, CYCSP6, ZNF280A, MICB, NEIL3, HOXB9, TPM3, PTTG1IP, RACGAP1, ANKRD2, CTBP2P6,
FANCA, FGFR4, LRR1, HEATR5A, DNMT1, SPAG5, POPDC3, CTD-2319I12.3, G2E3, ZIC1, C1QL1, AKR1B1, METTL4, PALM2AKAP2, RFWD3, RP3-407E4.2, RPL12P37, KIF14, HPCAL1, SCRN1, FADS1, TEX15, KCNK15, PPP2R3C, CTNNAL1,
RP11-415I12.2, WDR62, MAFG, PFN1, TYMS, NIN, B4GALT6, CENPO, SBK3, TPX2, PHF19, NSD2, ARPC1B, SLC4A2, PLS1, EDIL3, NKX2-8, SGCE, CSF1, RPRD1A, GKN1, ARL14EPL, ADORA1, BTG4, ECT2,
SLC16A13, KIF18A, DPP9, PRDM13, FOXD1, AURKA, MKI67, PRC1, AIFM2, STX2, HABP4, CCN5, FANCG, FAM167A, NKX2-4, AURKB, PVR, CDKN2A, PSMA6, ABCG4, MARCHF4, CDRT15P14, MYOF, ASF1B, ARHGAP45,
PRORP, MFSD12, MMP17, SEPTIN10, NCAPG, ZFR, AC009237.16, CABYR, KCNQ3, PSMD2, PLOD2, CDC25B, OSGIN1, KIR2DS1, C1QL4, SLCO4A1, NPC1, YY1, LRFN4, NDC80, LAMA1, MSLNL, CENPA, POGLUT3, ALKBH8,
DLX4, CCT5, BDNF, ENTREP3, PARP2, BUB1, PPM1G, FLII, MEIS3P1, ITGB1, BUB3, IKBIP, WDR76, ARL6IP6, GGH, CDCA4, GNA12, DESI2, BRDT, NUDT5, QNG1, BRMS1L, KIF18B, MSANTD3, SRGAP2D,
CKS1B, WDHD1, TACC3, AMOTL2, ARHGAP11A, BMI1, LAPTM4B, GALNT2, KIF11, PCDHB6, PCDHA6, NSUN2, PLIN3, BUB1B, CTSLP1, RP11-535M15.2, MARS1, HEATR6, PSAT1, ADGRE5, CBL, MYEOV, TAP2, TARS1, SLC6A3,
SFTA3, DPY19L2P3, SLFN12, RANBP1, C9orf40, CIT, CERS2, C1GALT1, ARHGAP5, EXO1, ABHD15, CH507-216K13.1, IL11, SCFD1, TMEM14B, ANKRD13A, BLM, RAB34, CIP2A, MCM6, SYDE1, SEMA4B, GPAT3, LINC01556, SSRP1
